Organism: Mus musculus
Source: Alliance of Genome Resources disease annotations
Evidence codes: IEA electronic annotation

Associated genes (1):
- Fktn (fukutin): implicated via orthology, IEA based on FKTN (Hsa)

Disease: muscular dystrophy-dystroglycanopathy type B4
A muscular dystrophy-dystroglycanopathy type B characterized by muscular dystropy resulting from impaired glycosylation of dystroglycan in the absence of intellectual impairment that has material basis in homozygous or compound heterozygous mutation in the FKTN gene on chromosome 9q31.2.
Identifier: DOID:0112379
Synonyms: congenital muscular dystrophy-dystroglycanopathy without impaired intellectual development, type B4; congenital muscular dystrophy, FKTN-related; MDDGB4; MUSCULAR DYSTROPHY-DYSTROGLYCANOPATHY (CONGENITAL WITHOUT INTELLECTUAL DISABILITY), TYPE B4; muscular dystrophy-dystroglycanopathy (congenital without mental retardation), type B, 4
Parent terms: is a autosomal recessive disease; is a muscular dystrophy-dystroglycanopathy type B
